Organism: Macaca mulatta
Source: Gene Ontology annotations
Aspect: biological process
Evidence codes: IEA electronic annotation

Genes annotated directly (1):
- BMP4 (bone morphogenetic protein 4): involved in, IEA

GO term: negative regulation of glomerulus development
Any process that decreases the rate, frequency or extent of glomerulus development, the progression of the glomerulus over time from its initial formation until its mature state. The glomerulus is a capillary tuft surrounded by Bowman's capsule in nephrons of the vertebrate kidney.
Identifier: GO:0090194
Parent terms: is a negative regulation of kidney development; is a regulation of glomerulus development
Regulates: negatively regulates glomerulus development
